Relations of Homo sapiens PACSIN3 in MSigDB transcription factor motif sets, through Pathway Commons

PACSIN3 has its expression controlled by BACH2; CEBPG; CREB1; DBP; FOXA1; FOXL1; HNF1A; HSF1; HSF2; JUN; LEF1; LHX3; MAZ; MEF2A; MYOD1; NR3C1; PAX5; POU2F1; REPIN1; SREBF1; TBP; TCF3; UBP1; VSX1; ZHX2.